# head mesodermal cell

Organism: Caenorhabditis elegans
Source: Alliance of Genome Resources curated wild-type expression

Head mesodermal cell, function unknown

Genes expressed here (79):
- gpc-1 (Guanine nucleotide-binding protein subunit gamma): (Nematoda Life Stage, in situ reporter) PMID:15338614; (Nematoda Life Stage, in situ reporter) PMID:33378642
- R02E4.1 (uncharacterized protein): (Nematoda Life Stage, in situ reporter) PMID:16480708
- gpa-1 (Guanine nucleotide-binding protein alpha-1 subunit): (Nematoda Life Stage, in situ reporter) PMID:33378642
- ppk-1 (PIPK domain-containing protein): (Nematoda Life Stage, in situ reporter) PMID:15338614
- snx-1 (PX domain-containing protein): (Nematoda Life Stage, in situ reporter) PMID:15338614
- tyr-3 (Putative tyrosinase-like protein tyr-3): (Nematoda Life Stage, in situ reporter) PMID:20520707
- C18F10.7 (ANK_REP_REGION domain-containing protein;Ankyrin repeat domain-containing protein): (Nematoda Life Stage, in situ reporter) PMID:15338614
- srx-1 (7TM GPCR serpentine receptor class x (Srx) domain-containing protein): (Nematoda Life Stage, in situ reporter) PMID:29293491
- osm-9 (Ion transport domain-containing protein): (Nematoda Life Stage, in situ reporter) PMID:33378642
- hex-1 (Beta-hexosaminidase A): (Nematoda Life Stage, in situ reporter) PMID:15338614
- myrf-1 (Myelin regulatory factor homolog 1, N-terminal): (Nematoda Life Stage, in situ reporter) PMID:21989027; (Nematoda Life Stage, in situ reporter) PMID:15338614
- frpr-21 (G-protein coupled receptors family 1 profile domain-containing protein): (Nematoda Life Stage, in situ reporter) PMID:37452027
- let-2 (Collagen alpha-2(IV) chain): (Nematoda Life Stage, immunohistochemistry) PMID:9166416; (Nematoda Life Stage, in situ reporter) PMID:15338614
- ddo-3 (D-aspartate oxidase 3): (Nematoda Life Stage, in situ reporter) PMID:22393259; (Nematoda Life Stage, in situ reporter) PMID:15338614
- ptb-1 (RRM domain-containing protein): (Nematoda Life Stage, in situ reporter) PMID:15338614
- kin-32 (Inactive tyrosine-protein kinase kin-32): (Nematoda Life Stage, in situ reporter) PMID:18297732
- djr-1.2 (Glutathione-independent glyoxalase DJR-1.2): (Nematoda Life Stage, in situ reporter) PMID:15338614; (Nematoda Life Stage, in situ reporter) PMID:22523093
- srd-32 (Serpentine receptor class delta-32): (Nematoda Life Stage, in situ reporter) PMID:29293491
- nas-32 (Zinc metalloproteinase nas-32): (Nematoda Life Stage, in situ reporter) PMID:20109220
- dpf-2 (Dipeptidyl peptidase family member 2): (Nematoda Life Stage, in situ reporter) PMID:15338614
- ipla-6 (PNPLA domain-containing protein): (Nematoda Life Stage, in situ reporter) PMID:15338614
- mct-6 (Major facilitator superfamily (MFS) profile domain-containing protein): (Nematoda Life Stage, in situ reporter) PMID:15338614
- mig-6 (Papilin): (Nematoda Life Stage, expression assay) PMID:19297413; (Nematoda Life Stage, in situ reporter) PMID:15338614
- ckb-2 (Choline kinase B2): (Nematoda Life Stage, in situ reporter) PMID:15338614
- cfim-2 (Cleavage and polyadenylation specificity factor subunit 6;RRM domain-containing protein): (Nematoda Life Stage, in situ reporter) PMID:15338614
- srh-210 (pseudo): (Nematoda Life Stage, in situ reporter) PMID:29293491
- flp-6 (QQDSEVEREMM): (Nematoda Life Stage, in situ reporter) PMID:33378642
- C01G10.7 (Citramalyl-CoA lyase, mitochondrial): (Nematoda Life Stage, in situ reporter) PMID:15338614
- srr-3 (Gustatory receptor): (Nematoda Life Stage, in situ reporter) PMID:29293491
- Y41D4A.4 (Transmembrane 9 superfamily member): (Nematoda Life Stage, in situ reporter) PMID:15338614
- lgc-35 (Gamma-aminobutyric acid receptor subunit beta): (Nematoda Life Stage, in situ reporter) PMID:25673867
- arg-1 (Delta-like protein): (Nematoda Life Stage, in situ reporter) PMID:24402584; (Nematoda Life Stage, in situ reporter) PMID:17369030
- bkip-1 (BK channel Interacting Protein): (Nematoda Life Stage, in situ reporter) PMID:21148004
- gpa-6 (Guanine nucleotide-binding protein alpha-6 subunit): (Nematoda Life Stage, in situ reporter) PMID:33378642
- bgal-1 (Beta-galactosidase): (Nematoda Life Stage, in situ reporter) PMID:15338614; (Nematoda Life Stage, in situ reporter) PMID:31138122
- C23H4.6 (AAA_23 domain-containing protein;RecF/RecN/SMC N-terminal domain-containing protein): (Nematoda Life Stage, in situ reporter) PMID:15338614
- cgt-3 (Ceramide glucosyltransferase 3): (Nematoda Life Stage, in situ reporter) PMID:15338614; (Nematoda Life Stage, in situ reporter) PMID:19240113
- tor-1 (Torsin): (Nematoda Life Stage, in situ reporter) PMID:24098140
- adah-1 (adenosine deaminase): (Nematoda Life Stage, in situ reporter) PMID:15338614
- T10B11.6 (Transmembrane protein 53): (Nematoda Life Stage, in situ reporter) PMID:21611156; (Nematoda Life Stage, in situ reporter) PMID:15338614
- rab-39 (Ras-related protein rab-39): (Nematoda Life Stage, in situ reporter) PMID:24098140
- vdac-1 (putative voltage-dependent anion-selective channel): (Nematoda Life Stage, in situ reporter) PMID:15338614
- alh-1 (Aldehyde dehydrogenase domain-containing protein;aldehyde dehydrogenase (NAD(+))): (Nematoda Life Stage, in situ reporter) PMID:15338614
- cho-1 (High-affinity choline transporter 1): (Nematoda Life Stage, in situ reporter) PMID:33378642
- glb-26 (Globin-like protein 26): (Nematoda Life Stage, in situ reporter) PMID:18844991; (Nematoda Life Stage, in situ reporter) PMID:23251335
- lbp-1 (Fatty acid-binding protein homolog 1): (Nematoda Life Stage, in situ reporter) PMID:15338614
- dig-1 (Mesocentin): (Nematoda Life Stage, in situ reporter) PMID:16887823
- trp-4 (Ion transport domain-containing protein): (Nematoda Life Stage, in situ reporter) PMID:33378642
- snf-11 (Transporter): (Nematoda Life Stage, in situ reporter) PMID:27740909
- mfsd-12 (Major facilitator superfamily domain-containing protein 12): (Nematoda Life Stage, in situ reporter) PMID:15338614
- glc-4 (Glutamate-gated ChLoride channel): (Nematoda Life Stage, in situ reporter) PMID:15338614
- R53.5 (Peroxiredoxin-like 2A): (Nematoda Life Stage, in situ reporter) PMID:15338614
- emb-9 (Collagen alpha-1(IV) chain): (Nematoda Life Stage, immunohistochemistry) PMID:9166416
- srab-20 (Serpentine Receptor, class AB (Class A-like)): (Nematoda Life Stage, in situ reporter) PMID:33378642
- gon-1 (A disintegrin and metalloproteinase with thrombospondin motifs gon-1;Peptidase M12B domain-containing protein): (Nematoda Life Stage, in situ reporter) PMID:15338614
- gcy-27 (Receptor-type guanylate cyclase gcy-27): (Nematoda Life Stage, in situ reporter) PMID:33378642
- nmr-1 (LITAF domain-containing protein): (Nematoda Life Stage, in situ reporter) PMID:33378642
- atg-16.1 (Autophagic-related protein 16.1): (Nematoda Life Stage, in situ reporter) PMID:15338614
- aex-2 (G-protein coupled receptor aex-2): (Nematoda Life Stage, in situ reporter) PMID:18852466
- prx-11 (Peroxisomal biogenesis factor 11): (Nematoda Life Stage, in situ reporter) PMID:15338614
- madd-2 (E3 ubiquitin-protein ligase TRIM9): (Nematoda Life Stage, in situ reporter) PMID:15338614
- grd-14 (GRounDhog (hedgehog-like family)): (Nematoda Life Stage, in situ reporter) PMID:15338614
- gldi-7 (Sodium/potassium-transporting ATPase subunit beta-1-interacting protein): (Nematoda Life Stage, in situ reporter) PMID:15338614
- ZC373.5 (putative methylthioribulose-1-phosphate dehydratase): (Nematoda Life Stage, in situ reporter) PMID:15338614
- gplb-1 (Glycoprotein hormone subunit beta domain-containing protein): (Nematoda Life Stage, in situ reporter) PMID:37409228
- W02B3.4 (uncharacterized protein): (Nematoda Life Stage, in situ reporter) PMID:15338614
- ost-1 (Kazal-like domain-containing protein;SPARC): (Nematoda Life Stage, in situ reporter) PMID:15338614
- flp-20 (FMRF-Like Peptide): (Nematoda Life Stage, in situ reporter) PMID:33378642
- srh-132 (Serpentine Receptor, class H): (Nematoda Life Stage, in situ reporter) PMID:15723796
- ceh-74 (Homeobox domain-containing protein): (Nematoda Life Stage, in situ reporter) PMID:15338614
- erd-2.1 (ER lumen protein-retaining receptor erd-2.1): (Nematoda Life Stage, in situ reporter) PMID:15338614
- tre-2 (Trehalase): (Nematoda Life Stage, in situ reporter) PMID:15338614
- gem-4 (Nicotinic receptor-associated protein 1): (Nematoda Life Stage, in situ reporter) PMID:14573470
- dmd-4 (Doublesex- and mab-3-related transcription factor dmd-4): (Nematoda Life Stage, in situ reporter) PMID:15338614
- gfat-1 (glutamine--fructose-6-phosphate transaminase (isomerizing)): (Nematoda Life Stage, in situ reporter) PMID:15338614
- sri-1 (Serpentine Receptor, class H): (Nematoda Life Stage, in situ reporter) PMID:33378642
- cle-1 (Collagen alpha-1(XVIII) chain;Endostatin domain-containing protein;Fibronectin type-III domain-containing protein): (Nematoda Life Stage, in situ reporter) PMID:11257122
- daf-36 (Cholesterol 7-desaturase): (Nematoda Life Stage, in situ reporter) PMID:16563875
- nstp-4 (UDP-N-acetylglucosamine/UDP-N-acetylgalactosaminetransporter nstp-4): (Nematoda Life Stage, in situ reporter) PMID:15338614

Identifier: WBbt:0004697
Parent terms: is a Cell; part of muscular system
